regulatory region DNA binding (GO:0000975)
Caenorhabditis elegans, WormEnrichr library GO Molecular Function 2018

Set type: genes annotated to a Gene Ontology molecular function

Genes (24):
klu-1, klu-2, Y105C5A.1, spr-1, pop-1, cdk-12, rcor-1, hmg-1.2, arid-1, zfh-2, lsy-2, ash-2, egl-44, taf-9, dsc-1, unc-120, F26A10.2, clk-1, taf-1, cdk-9, taf-7.1, saeg-1, taf-7.2, taf-2
